# presumptive wing vein L4

Organism: Drosophila melanogaster
Source: Alliance of Genome Resources curated wild-type expression

Region of the wing pouch that will develop into wing vein L4.

Genes expressed here (7):
- Delta (delta): (wandering third instar larval stage, immunohistochemistry) PMID:15073155
- rho (rhomboid): (third instar larval stage, RNA in situ) PMID:16815386
- Mkp3 (Mitogen-activated protein kinase phosphatase 3): (prepupal stage, in situ reporter) PMID:15704110; (prepupal stage P1, RNA in situ) PMID:15704110; 22 more
- Sulf1 (Sulfated): (late third instar larval stage, RNA in situ) PMID:21806980
- AdamTS-B (ADAM metallopeptidase with thrombospondin type 1 motif B): (third instar larval stage, RNA in situ) PMID:22595244
- hbs (hibris): (third instar larval stage, immunohistochemistry) PMID:11684662; (third instar larval stage, RNA in situ) PMID:11684662
- aos (argos): (third instar larval stage, in situ reporter) PMID:16815386

Identifier: FBbt:00046032
Synonyms: L4 pro-vein; L4 provein
Parent terms: is a presumptive wing vein
